GO term: dTDP-glucose 4,6-dehydratase activity
Species: Xenopus tropicalis
Database: Gene Ontology annotations
Description: Catalysis of the reaction: dTDP-glucose = dTDP-4-dehydro-6-deoxy-alpha-D-glucose + H2O.
Identifier: GO:0008460
Parent terms: is a hydro-lyase activity
Aspect: molecular function
Evidence codes: IBA biological aspect of ancestor; IEA electronic annotation

Genes annotated directly (1):
- tgds (TDP-glucose 4,6-dehydratase): enables, IEA; IBA
